Organism: Homo sapiens
Source: miRecords validated targets

Validated targets (1):
- SMO (smoothened, frizzled class receptor): PMID 18756266

microRNA: hsa-miR-326
